Pathway: Degradation of cysteine and homocysteine
Species: Rattus norvegicus
Database: Reactome, Enrichment Map gene sets
Identifier: 10186039
Note: members projected from human orthologs

Genes (13):
Ado, Cdo1, Cth, Ethe1, Fmo1, Gadl1, Mpst, Slc25a10, Sqor, Suox, Tst, Txn2, Usf1
